Organism: Homo sapiens
Source: Enrichr library Rummagene signatures
Set type: gene sets mined from supplementary tables of open-access papers
Resource: https://rummagene.com/

Labelled up (46):
- CD247 (CD247 molecule)
- PLA2G10 (phospholipase A2 group X)
- GGTLC1 (gamma-glutamyltransferase light chain 1)
- ALOX5 (arachidonate 5-lipoxygenase)
- GNG2 (G protein subunit gamma 2)
- ADCY7 (adenylate cyclase 7)
- NFATC4 (nuclear factor of activated T cells 4)
- AKR1C3 (aldo-keto reductase family 1 member C3)
- GGT3P (gamma-glutamyltransferase 3 pseudogene)
- GRAP2 (GRB2 related adaptor protein 2)
- TGM2 (transglutaminase 2)
- PTGIS (prostaglandin I2 synthase)
- ACER1 (alkaline ceramidase 1)
- GGTLC3 (gamma-glutamyltransferase light chain family member 3)
- PIK3R5 (phosphoinositide-3-kinase regulatory subunit 5)
- GGT1 (gamma-glutamyltransferase 1)
- SGPP2 (sphingosine-1-phosphate phosphatase 2)
- GGTLC2 (gamma-glutamyltransferase light chain 2)
- AKR1C2 (aldo-keto reductase family 1 member C2)
- LIPG (lipase G, endothelial type)
- LCK (LCK proto-oncogene, Src family tyrosine kinase)
- GGT2P (gamma-glutamyltransferase 2, pseudogene)
- AKR1C1 (aldo-keto reductase family 1 member C1)
- PTGS1 (prostaglandin-endoperoxide synthase 1)
- ARHGEF4 (Rho guanine nucleotide exchange factor 4)
- FCGR2A (Fc gamma receptor IIa)
- PLBD1 (phospholipase B domain containing 1)
- SYK (spleen associated tyrosine kinase)
- ARHGEF15 (Rho guanine nucleotide exchange factor 15)
- PTGES (prostaglandin E synthase)
- PLA2R1 (phospholipase A2 receptor 1)
- AKR1C4 (aldo-keto reductase family 1 member C4)
- ARHGEF3 (Rho guanine nucleotide exchange factor 3)
- PLA1A (phospholipase A1 member A)
- PLA2G7 (phospholipase A2 group VII)
- PLCH1 (phospholipase C eta 1)
- PLA2G3 (phospholipase A2 group III)
- PPP3R2 (protein phosphatase 3 regulatory subunit B, beta)
- PDGFRB (platelet derived growth factor receptor beta)
- PNPLA3 (patatin like domain 3, 1-acylglycerol-3-phosphate O-acyltransferase)
- ARHGEF6 (Rac/Cdc42 guanine nucleotide exchange factor 6)
- PLCD4 (phospholipase C delta 4)
- GPLD1 (glycosylphosphatidylinositol specific phospholipase D1)
- RND2 (Rho family GTPase 2)
- PIK3CG (phosphatidylinositol-4,5-bisphosphate 3-kinase catalytic subunit gamma)
- MYL9 (myosin light chain 9)

Gene set: PMC7304214-40170 2020 217 MOESM6 ESM.xlsx-Lipid Signaling 13 C UP-Li Et Al 2018 GSE88752 Linking Prostate Cancer Cell AR Heterogeneity To Distinct Castration And Enzalutamide Responses
Study: PMC7304214, GSE88752
